Organism: Rattus norvegicus
Source: Alliance of Genome Resources disease annotations
Evidence codes: IEA electronic annotation

Associated genes (1):
- Ap5z1 (adaptor related protein complex 5 subunit zeta 1): implicated via orthology, IEA based on AP5Z1 (Hsa), Ap5z1 (Mmu)

Disease: hereditary spastic paraplegia 48
A hereditary spastic paraplegia that has material basis in mutation in the AP5Z1 gene on chromosome 7p22.1.
Identifier: DOID:0110800
Synonyms: autosomal recessive spastic paraplegia 48; autosomal recessive spastic paraplegia type 48; spastic paraplegia 48; SPG48
Parent terms: is a autosomal recessive disease; is a hereditary spastic paraplegia
